Organism: Homo sapiens
Source: miEAA, miRBase Seed family mature

microRNAs (1):
- hsa-miR-579-5p

microRNA set: CGCGGUU
